cytoplasmic side of endosome membrane
Drosophila melanogaster, Gene Ontology annotations

The leaflet of the endosome membrane that faces the cytoplasm, including any protein embedded in, attached to, or peripherally associated with it.

Identifier: GO:0010009
Synonyms: external leaflet of endosome membrane; external side of endosome membrane
Parent terms: is a cytoplasmic side of membrane; part of endosome membrane
Aspect: cellular component
Evidence codes: ISS sequence or structural similarity

Genes annotated directly (1):
- CG4250 (uncharacterized protein): located in, ISS
